ZNF516 (zinc finger protein 516)
Homo sapiens, ChEA3 tissue library, brain

Content: genes co-expressed with the factor in samples of this tissue

Co-expressed genes (300):
CHD7, NONO, IGHV3-38, RP4-659I19.1, RP4-539M6.18, RP11-713P14.1, KLK15, ZNF462, C2orf69P1, SOX11, SINHCAF, CTSE, NHSL1, AKAP13, OPTC, TRA2A, MOCS1P1, EBLN2, TSPAN6, WTAP, IGHEP2, NT5DC4, SMARCC1, RBMX, IAH1,
TBL1XR1, FANCD2, TGFBR1, FHDC1, BP-2168N6.1, SDK2, RPL23AP10, RPL5, IGF2BP2, RO60, TP53, CAPZA1, LCOR, HNRNPH1, SET, C1orf56, FAM227A, DENND2C, ZNF286A, DEPDC1B, ACVR2B, PTBP2, ARHGAP11A, HMGB2, SKIDA1,
SAR1A, GUSBP2, FZD3, FAM76A, MTF2, TIA1, OCLN, RPS20P22, TRIM24, GGT6, GREB1L, ZNF738, TRIM59, CNOT9, SMC4, TNFRSF9, VANGL2, EEF1A1, ZIC2, ZC3H4, CEMIP2, LAMA1, SLX4IP, VEZF1, HMGA2,
GUSBP3, MRPL42, FUBP1, ZNF43, RREB1, CHD4, RP3-520B18.1, POGLUT1, STRN3, CBX5, RPS11, IGF1R, ARID2, TPD52L3, MIR1915HG, TMEM170A, ETNK1, ARID1A, KIF23, WEE1, TNFRSF19, CIART, EIF2S3, LGSN, LINC01347,
REST, GNAI3, HMX2, RPL18A, TGIF1, TEAD2, CDH2, RP11-351O1.4, DACH1, TMX2-CTNND1, GTF2IP20, H3-3B, PRDX3, HNRNPA1, AL050303.11, KDM5B, PPP6R3, CTNND1, IGSF9, TMEM154, DLG5, BORA, RP11-259P15.4, CKAP2, IGDCC4,
RP11-307A17.2, TNFRSF10B, RP11-124L9.1, THRAP3, ADH5, ENAH, G6PC1, SRGAP1, THOC5, PAQR9, HMGCS1, SCN5A, ANKRD10, KIF18B, SCUBE1, AC016712.1, CD24, ZNF431, AFDN, MIDEAS, CYTH2, HERC2P8, SLC5A1, GLI3, LBR,
IGF2BP1, DEFB115, MEX3A, TIAL1, BRD3, SGPL1, SH2D3A, PAICS, RAD52, KAT6A, RALGAPA1P1, OTX2, EPHA1, HERC2P5, TTC39C, TOB1, ATP6V0D2, TTC28, NBPF14, TOR1AIP2, SRP9, MARCKSL1P2, CCDC14, GTSE1, NCMAP,
RP11-1415C14.4, XRCC5, ZNF284, ADNP, NUDT19, LRCH3, FNBP1L, PIF1, LL22NC03-123E1.5, CORIN, TMEM33, PHF21B, G3BP1, PPP1R3B, NREP, PAFAH1B2, MAPK1IP1L, RP11-316K19.3, TCF23, ARF6, IZUMO2, OSTC, TMEM97, NOTCH3, REEP3,
MARCKS, SRSF10, IGF2BP3, RP11-170N16.2, PRR11, TET1, PLEKHG4B, RP11-646I6.3, IPO5P1, HELB, ZNF274, SRSF3, CSNK1A1, AC013267.1, PLCXD1, ROBO1, SRSF6, ECT2, NES, LIPG, PSMB1, G2E3, MOB1A, AL365202.1, CCAR1,
HDAC2, FAT1, S1PR2, HMGCR, FIGN, MED15P8, SGO1, ZNF121, FDFT1, CSRP2, CASP14, AFG2A, DHRS9, MEIOB, CKS2, TUBB, MDM4, MEST, KLHL28, PROSER3, ZNF518B, NECTIN4, EIF4EBP2, TFAP2C, HDIP1,
SLIRP-OT1, ZNF195, BZW2, ANKLE1, RPL17P50, IFRD1, ZNF76, IYD, SP110, WSB1, ALG10B, HJURP, WNK3, IL17RD, ZFHX4, HNRNPC, ARID3B, MCM8, NSD2, SLFN12L, USP39, TP53INP1, PLAGL1, TMEM213, QSER1,
ZBTB8B, RIN2, SUPT20H, AJUBA, MID1, F2RL3, TNFSF14, AC023274.6, PRPF40A, FGFR1, NUSAP1, DRAXIN, XRRA1, EYA3, SLC16A1, CRYZL1, ICAM4, OR6C73P, VCAN, XKR5, OR11M1P, CDK1, SALL2, JARID2, CCNG1
